GO term: LBD domain binding
Species: Bos taurus
Database: Gene Ontology annotations
Description: Binding to a protein's ligand binding domain (LBD) domain, found in nuclear receptors. In general, the LBDs consist of three layers comprised of twelve alpha-helices and several beta-strands that are organized around a lipophilic ligand-binding pocket.
Identifier: GO:0050693
Synonyms: ligand binding domain binding
Parent terms: is a protein domain specific binding
Aspect: molecular function
Evidence codes: IEA electronic annotation

Genes annotated directly: enables, IEA (5):
SPON1, RXRA, CITED2, MED1, PROX1
